Organism: Homo sapiens
Source: KEA3, PIPs library
Content: binding partners predicted by PIPs

Interacting proteins (22):
BCAR1, CASP3, CCNB2, CDC25A, CDC6, CDC7, CKS1B, CREBBP, CSF1R, FLT1, FYN, GRAP, JAK2, KIT, MCM3, NUP50, PDGFRB, PRKCE, PSEN1, RELB, WAS, ZAP70

Kinase: WEE1 (WEE1 G2 checkpoint kinase)
